Bosch-Boonstra-Schaaf optic atrophy syndrome
Xenopus tropicalis, Alliance of Genome Resources disease annotations

A syndrome characterized by delayed development, moderate intellectual disability, and optic atrophy that has material basis in heterozygous mutation in the NR2F1 gene on chromosome 5q15.

Identifier: DOID:0112226
Synonyms: BBSOAS; NR2F1-RELATED CONDITION; NR2F1-RELATED DISORDERS; optic atrophy-intellectual disability syndrome
Parent terms: is a autosomal dominant disease; is a syndromic intellectual disability; is a syndrome; is a Hereditary Optic Atrophies; is a Developmental Disabilities
Evidence codes: IEA electronic annotation

Associated genes (1):
- nr2f1 (nuclear receptor subfamily 2 group F member 1): implicated via orthology, IEA based on NR2F1 (Hsa), Nr2f1 (Mmu)
